GO term: endosome to plasma membrane protein transport
Species: Candidozyma auris
Database: Gene Ontology annotations
Description: The directed movement of proteins from the endosome to the plasma membrane in transport vesicles.
Identifier: GO:0099638
Parent terms: is a intracellular protein transport; is a endocytic recycling; is a establishment of protein localization to plasma membrane; is a protein localization to plasma membrane
Aspect: biological process
Evidence codes: IEA electronic annotation

Genes annotated directly: acts upstream of or within, IEA (5):
- B9J08_000616
- B9J08_002371
- B9J08_003093
- B9J08_003649
- B9J08_005282
